microRNA set: lipopolysaccharide receptor complex (GO:0046696)
Species: Rattus norvegicus
Database: miEAA, GO Annotations indirect mature

microRNAs (4):
rno-miR-181c-5p, rno-miR-199a-5p, rno-miR-1-3p, rno-miR-27a-3p
